Organism: Homo sapiens
Source: Probes & Drugs

Targets (4):
- CTSB (cathepsin B): covalent
- CTSK (cathepsin K): covalent
- CTSL (cathepsin L): covalent; biochemical pActivity 5.0
- CTSS (cathepsin S): covalent; biochemical pActivity 5.2

Compound: PD224629
